Phenotype: normal sporulation
Species: Schizosaccharomyces pombe
Database: PomBase single-locus phenotype annotations
Description: A cellular process phenotype in which ascospore formation is normal (i.e. indistinguishable from wild type).
Identifier: FYPO:0000590
Synonyms: normal ascospore formation
Parent terms: is a normal cellular process

Genes whose perturbation gives this phenotype (61):
- mei3 (meiosis inducing protein Mei3;protein Mei3): mei3-14delta1-delta4 (partial_amino_acid_deletion, Not assayed or wild type, cell growth assay) PMID:3034608; mei3-promoter-delta7 (partial_nucleotide_deletion, Not assayed or wild type, cell growth assay) PMID:9819418
- smp2 (protein smp2): smp2delta (deletion, microscopy) PMID:30925937
- gda1 (guanosine diphosphatase): gda1delta (deletion, cell growth assay) PMID:14612233
- tps1 (alpha,alpha-trehalose-phosphate synthase (UDP-forming)): tps1delta (deletion, cell growth assay) PMID:8021171
- atg1 (autophagy serine/threonine protein kinase Atg1): atg1delta (deletion, microscopy) PMID:17295836
- clp1 (Cdc14 family protein phosphatase Clp1): clp1delta (deletion, microscopy) PMID:17032733
- atg8 (autophagy-associated protein Atg8): atg8delta (deletion, microscopy) PMID:17295836
- bqt4 (integral nuclear inner membrane protein Bqt4): bqt4-3E-A (amino_acid_mutation, Not assayed or wild type, Other) PMID:30503780; bqt4-3E-B (amino_acid_mutation, Not assayed or wild type, Other) PMID:30503780
- lig4 (DNA repair ligase Lig4): lig4delta (deletion, microscopy) PMID:17632059
- byr3 (translational activator, zf-CCHC type zinc finger protein): byr3delta (deletion, microscopy) PMID:1515675
- ksg1 (serine/threonine protein kinase Ksg1): ksg1-208 (amino_acid_mutation, Not assayed or wild type, cell growth assay) PMID:10071224
- omt3 (ncRNA): omt3delta (deletion, microscopy) PMID:12786945
- prl46 (Schizosaccharomyces specific protein): prl46delta (deletion, cell growth assay) PMID:32594847
- taz1 (telomere length regulator): taz1delta (deletion, microscopy) PMID:17632059
- srb10 (mediator complex cyclin-dependent protein kinase subunit Srb10): srb10delta (deletion, cell growth assay) PMID:9559556
- spn3 (mitotic septin Spn3): spn3delta (deletion, microscopy) PMID:20123972
- pnu1 (endodeoxyribonuclease Pnu1): end1-458 (unknown, Not assayed or wild type, cell growth assay) PMID:6090122; end1-379 (unknown, Not assayed or wild type, cell growth assay) PMID:6090122
- apc14 (anaphase-promoting complex subunit Apc14): apc14delta (deletion, microscopy) PMID:12477395
- yam8 (plasma membrane stretch-activated calcium ion channel Yam8): yam8delta (deletion, cell growth assay) PMID:11016847; ehs1-1 (amino_acid_mutation, Not assayed or wild type, cell growth assay) PMID:11016847
- ish1 (nuclear envelope Ish domain protein Ish1): ish1delta (deletion, Other) PMID:11751918
- set1 (histone H3-K4 methyltransferase Set1): set1delta (deletion, Other) PMID:12193658
- scd2 (Cdc42 GTPase complex scaffold subunit Scd2): scd2delta (deletion, Other) PMID:7923372
- mcp6 (horsetail movement protein Hrs1/Mcp6): mcp6delta (deletion, microscopy) PMID:15654021
- abc1 (ABC transmembrane transporter Abc1/Ybt1): abc1delta (deletion, cell growth assay) PMID:9037770
- spn4 (septin Spn4): spn4delta (deletion, microscopy) PMID:20123972
- rap1 (telomere-binding protein Rap1): rap1-5A (amino_acid_mutation, Not assayed or wild type, microscopy) PMID:22959349; rap1-5D (amino_acid_mutation, Not assayed or wild type, microscopy) PMID:22959349; rap1-32E (amino_acid_mutation, Not assayed or wild type, microscopy) PMID:26058898; 4 more
- pom1 (DYRK family cell polarity protein kinase Pom1): pom1delta (deletion, cell growth assay) PMID:9573052
- stp1 (protein tyrosine phosphatase Stp1): stp1delta (deletion, cell growth assay) PMID:7961734
- spn1 (septin Spn1): spn1delta (deletion, microscopy) PMID:20123972
- skb1 (protein arginine N-methyltransferase Skb1): skb1delta (deletion, cell growth assay) PMID:8943016
- smp1 (protein Smp1): smp1delta (deletion, microscopy) PMID:30925937
- snR107: snR107delta (deletion, microscopy) PMID:40185772
- bqt1 (bouquet formation protein Bqt1): bqt1delta (deletion, microscopy) PMID:17632059
- SPOM_SPBC30B4.09 (uncharacterized protein): SPBC30B4.09delta (deletion, microscopy) PMID:30925937
- cig2 (G1/S-specific B-type cyclin Cig2): cig2delta (deletion, microscopy) PMID:8455610
- mei2 (RNA-binding protein Mei2): mei2-F644A,I645V (amino_acid_mutation, Not assayed or wild type, cell growth assay) PMID:7520368
- tls1 (splicing factor Tls1): tls1delta (deletion, microscopy) PMID:41201383
- cay1 (cactin): cay1delta (deletion, microscopy) PMID:41201383
- atg13 (autophagy-associated protein kinase regulatory subunit Atg13): atg13delta (deletion, microscopy) PMID:17295836
- pat1 (serine/threonine protein kinase Ran1/Pat1): pat1-114 (amino_acid_mutation, Not assayed or wild type, microscopy) PMID:3870979
- top1 (DNA topoisomerase I): top1-710 (unknown, Not assayed or wild type, cell growth assay) PMID:6090122; top1-1386 (unknown, Not assayed or wild type, cell growth assay) PMID:6090122
- isp6 (vacuolar serine protease Isp6): isp6delta (deletion, microscopy) PMID:17295836
- spo12 (Spo12 family nuclear protein): spo12delta (deletion, microscopy) PMID:11085271
- smp4 (protein Smp4): smp4delta (deletion, microscopy) PMID:30925937
- fhl1 (DNA-binding forkhead transcription factor for ribosomal proteins Fhl1): fhl1delta (deletion, microscopy) PMID:15777722
- cam1 (calmodulin): cam1-E142V (amino_acid_mutation, Not assayed or wild type, microscopy) PMID:20833892; cam1-E33V (amino_acid_mutation, Not assayed or wild type, microscopy) PMID:20833892
- pmt1 (DNA methyltransferase): pmt1delta (deletion, cell growth assay) PMID:23074192
- atb2 (tubulin alpha 2): atb2delta (deletion, cell growth assay) PMID:3785193
- psk1 (serine/threonine protein kinase S6K family Psk1): psk1- (disruption, Knockdown, microscopy) PMID:8529881
- trm1 (tRNA (guanine-N2)-dimethyltransferase Trm1): trm1delta (deletion, Other) PMID:10611485
- wtf18 (wtf antidote-like meiotic drive suppressor Wtf18): wtf18-2 (amino_acid_insertion_and_deletion, Not assayed or wild type, Other) PMID:30475921
- mamRNA: mamRNAdelta (deletion, microscopy) PMID:33536434; mamRNA-5'+3'SSmut (nucleotide_mutation, Overexpression, microscopy) PMID:40185772
- exo1 (exonuclease I Exo1): exo1-1::ura4 (disruption, Not assayed or wild type, microscopy) PMID:7855597
- itr1 (myo-inositol transmembrane transporter Itr1): itr1delta (deletion, cell growth assay) PMID:9560432
- stm1 (G-protein-coupled receptor Stm1): stm1+ (wild_type, Overexpression, cell growth assay) PMID:11461899
- scd1 (RhoGEF Scd1): scd1delta (deletion, Other) PMID:7923372
- cap1 (adenylyl cyclase-associated protein Cap1): cap1-306-367 (partial_amino_acid_deletion, Not assayed or wild type, microscopy) PMID:1550959; cap1-513-551 (partial_amino_acid_deletion, Not assayed or wild type, microscopy) PMID:1550959
- ncs1 (calcium-binding protein): ncs1-G2A (amino_acid_mutation, Not assayed or wild type, cell growth assay) PMID:14722091
- poz1 (protein Poz1): poz1-intronless (partial_nucleotide_deletion, Not assayed or wild type, microscopy) PMID:41201383
- mek1 (meiosis-specific serine/threonine protein kinase): mek1delta (deletion, microscopy) PMID:20123974
- dhc1 (dynein heavy chain, minus-end directed microtubule motor Dhc1): dhc1delta (deletion, microscopy) PMID:17632059
